ectodermal cell
Danio rerio, FishEnrichr library Anatomy GeneRIF Predicted zscore

Set type: genes predicted for the term from their co-expression with genes already linked to it

Genes (41):
- akap12b (A-kinase anchoring protein 12b)
- alcamb (activated leukocyte cell adhesion molecule b)
- amotl2a (angiomotin like 2a)
- apela (apelin receptor early endogenous ligand)
- bmp2b (bone morphogenetic protein 2b)
- ccnd1 (cyclin D1)
- ctcf (CCCTC-binding factor (zinc finger protein))
- ddx39ab (DExD-box helicase 39Ab)
- dld (deltaD)
- dvl2 (dishevelled segment polarity protein 2)
- etv4 (ETS variant transcription factor 4)
- fbl (fibrillarin rRNA 2'-O-methyltransferase)
- fgf3 (fibroblast growth factor 3)
- fgfr1a (fibroblast growth factor receptor 1a)
- foxa3 (forkhead box A3)
- fzd7b (frizzled class receptor 7b)
- gpc4 (glypican 4)
- gsc (goosecoid)
- hdac1 (histone deacetylase 1)
- hes3 (hes family bHLH transcription factor 3)
- lamb1a (laminin subunit beta 1a)
- metap2b (methionyl aminopeptidase 2b)
- pou5f3 (POU domain, class 5, transcription factor 3)
- rac1a (Rac family small GTPase 1a)
- rbmx (RNA binding motif protein X-linked)
- sae1 (SUMO1 activating enzyme subunit 1)
- sall4 (spalt-like transcription factor 4)
- sfrp1a (secreted frizzled-related protein 1a)
- smarca4a (SWI/SNF related BAF chromatin remodeling complex subunit ATPase 4a)
- smo (smoothened, frizzled class receptor)
- snai1a (snail family zinc finger 1a)
- sox11a (SRY-box transcription factor 11a)
- sox11b (SRY-box transcription factor 11b)
- stm (starmaker)
- tbx16 (T-box transcription factor 16)
- tp53 (tumor protein p53)
- vangl2 (VANGL planar cell polarity protein 2)
- wls (Wnt ligand secretion mediator)
- wnt5b (wingless-type MMTV integration site family, member 5b)
- wnt8-2 (protein Wnt-8a ORF2)
- yap1 (Yes1 associated transcriptional regulator)
